sra
Homo sapiens, Harmonizome dataset GeneRIF Biological Term Annotations

Set type: biological term
Association: gene-biological term associations from literature-supported statements describing functions of genes
Measurement: association by literature curation

Genes (23):
PRKCD, ESR1, DNMT1, MSR1, CD36, PUS1, SLIRP, CTCF, ANGPT2, MARCO, PLA2G5, SRA1, NR0B1, MERTK, PROS1, IL10, UHRF1, DDX5, UTS2, VEGFA, SCD, TNF, ANGPT1
